# PD179082

Organism: Homo sapiens
Source: Probes & Drugs

Targets (5):
- CHRNA2 (cholinergic receptor nicotinic alpha 2 subunit): cellular pActivity 4.1
- CHRNA3 (cholinergic receptor nicotinic alpha 3 subunit): cellular pActivity 4.92
- CHRNA4 (cholinergic receptor nicotinic alpha 4 subunit): cellular pActivity 5.8
- CHRNB2 (cholinergic receptor nicotinic beta 2 subunit): cellular pActivity 5.8
- CHRNB4 (cholinergic receptor nicotinic beta 4 subunit): cellular pActivity 4.1
